microRNA set: cellular response to hydrogen peroxide (GO:0070301)
Species: Homo sapiens
Database: miEAA, GO Annotations indirect mature

microRNAs (717):
hsa-miR-6815-5p, hsa-miR-155-3p, hsa-miR-6875-3p, hsa-miR-8056, hsa-miR-195-5p, hsa-miR-222-3p, hsa-miR-3154, hsa-miR-4999-5p, hsa-miR-128-3p, hsa-miR-3691-5p, hsa-miR-762, hsa-miR-520d-5p, hsa-miR-133b, hsa-miR-6769a-3p, hsa-miR-6800-5p, hsa-miR-7703, hsa-miR-6827-5p, hsa-miR-30e-5p, hsa-miR-5698, hsa-miR-19a-3p, hsa-miR-6893-5p, hsa-miR-98-5p, hsa-miR-1208, hsa-miR-3184-5p, hsa-miR-6883-3p,
hsa-miR-4659b-3p, hsa-miR-24-3p, hsa-miR-548m, hsa-miR-6501-3p, hsa-miR-548c-3p, hsa-miR-493-5p, hsa-miR-592, hsa-miR-4295, hsa-let-7d-5p, hsa-miR-570-5p, hsa-miR-373-5p, hsa-miR-6795-5p, hsa-miR-8066, hsa-miR-654-3p, hsa-miR-4469, hsa-miR-548z, hsa-miR-3156-5p, hsa-miR-542-3p, hsa-miR-32-3p, hsa-miR-106b-3p, hsa-miR-7158-3p, hsa-miR-6883-5p, hsa-miR-3529-5p, hsa-miR-523-5p, hsa-miR-2276-5p,
hsa-miR-1206, hsa-miR-181a-5p, hsa-miR-4739, hsa-miR-4478, hsa-miR-4670-3p, hsa-miR-223-3p, hsa-miR-4474-5p, hsa-miR-5090, hsa-miR-5193, hsa-miR-449b-5p, hsa-miR-367-3p, hsa-miR-5692a, hsa-miR-26b-5p, hsa-miR-616-5p, hsa-miR-1250-3p, hsa-miR-5008-5p, hsa-miR-4695-3p, hsa-miR-181b-5p, hsa-miR-670-3p, hsa-miR-5001-5p, hsa-miR-377-5p, hsa-miR-125b-2-3p, hsa-miR-6874-3p, hsa-miR-6507-5p, hsa-miR-518e-5p,
hsa-miR-3129-5p, hsa-miR-2277-5p, hsa-miR-5191, hsa-miR-665, hsa-miR-33b-5p, hsa-miR-766-5p, hsa-miR-7849-3p, hsa-miR-196b-3p, hsa-miR-4328, hsa-miR-432-5p, hsa-miR-6747-5p, hsa-miR-3688-3p, hsa-miR-374a-5p, hsa-miR-6892-3p, hsa-miR-4667-3p, hsa-miR-4310, hsa-miR-16-5p, hsa-miR-130b-5p, hsa-miR-6779-5p, hsa-miR-6859-5p, hsa-miR-4511, hsa-miR-335-3p, hsa-miR-513c-5p, hsa-miR-4488, hsa-miR-3148,
hsa-miR-142-3p, hsa-miR-6787-5p, hsa-miR-580-5p, hsa-miR-3943, hsa-miR-3662, hsa-miR-5692b, hsa-miR-548ba, hsa-miR-3162-3p, hsa-miR-505-3p, hsa-miR-103a-3p, hsa-miR-519d-5p, hsa-miR-199b-5p, hsa-miR-6783-5p, hsa-miR-32-5p, hsa-miR-129-5p, hsa-miR-30e-3p, hsa-miR-144-3p, hsa-miR-132-3p, hsa-miR-514b-5p, hsa-miR-1207-5p, hsa-miR-590-3p, hsa-miR-195-3p, hsa-miR-221-3p, hsa-miR-30c-5p, hsa-miR-545-3p,
hsa-miR-200c-3p, hsa-miR-935, hsa-miR-7-2-3p, hsa-miR-5685, hsa-miR-1224-3p, hsa-miR-5007-5p, hsa-miR-6866-3p, hsa-miR-7154-5p, hsa-miR-5006-3p, hsa-miR-4720-5p, hsa-miR-8073, hsa-miR-373-3p, hsa-miR-181a-2-3p, hsa-miR-193b-5p, hsa-miR-18b-5p, hsa-miR-3689a-3p, hsa-miR-340-5p, hsa-miR-21-5p, hsa-miR-424-5p, hsa-miR-675-5p, hsa-miR-6752-5p, hsa-miR-548x-3p, hsa-miR-548b-3p, hsa-miR-3663-5p, hsa-miR-4731-5p,
hsa-miR-7111-5p, hsa-miR-4282, hsa-miR-124-5p, hsa-miR-4690-3p, hsa-miR-769-5p, hsa-miR-3913-5p, hsa-miR-130b-3p, hsa-miR-6738-3p, hsa-miR-5196-3p, hsa-miR-3173-3p, hsa-miR-100-5p, hsa-miR-4787-5p, hsa-miR-4255, hsa-miR-29c-3p, hsa-miR-642b-5p, hsa-miR-4753-3p, hsa-miR-6801-5p, hsa-miR-486-3p, hsa-miR-520g-3p, hsa-miR-646, hsa-miR-545-5p, hsa-miR-421, hsa-miR-4272, hsa-miR-17-3p, hsa-miR-34a-5p,
hsa-miR-29b-3p, hsa-miR-522-5p, hsa-miR-4761-5p, hsa-miR-138-5p, hsa-miR-5692c, hsa-miR-6742-5p, hsa-miR-140-5p, hsa-miR-4777-5p, hsa-miR-595, hsa-miR-431-5p, hsa-miR-23a-3p, hsa-miR-30c-2-3p, hsa-miR-4534, hsa-miR-503-5p, hsa-miR-548an, hsa-let-7g-3p, hsa-miR-3616-5p, hsa-miR-1179, hsa-miR-6513-3p, hsa-miR-3180-3p, hsa-miR-6802-5p, hsa-miR-455-3p, hsa-miR-1305, hsa-miR-658, hsa-miR-548n,
hsa-miR-543, hsa-miR-4483, hsa-miR-16-2-3p, hsa-miR-4284, hsa-miR-519b-5p, hsa-miR-4709-3p, hsa-miR-302b-5p, hsa-miR-3924, hsa-miR-4736, hsa-miR-6744-3p, hsa-miR-92a-2-5p, hsa-let-7a-5p, hsa-miR-216a-3p, hsa-miR-6718-5p, hsa-miR-3122, hsa-miR-524-5p, hsa-miR-7110-5p, hsa-miR-6760-3p, hsa-miR-6086, hsa-miR-485-3p, hsa-miR-4727-5p, hsa-miR-5197-5p, hsa-miR-200a-3p, hsa-miR-509-3-5p, hsa-miR-8082,
hsa-miR-1908-5p, hsa-miR-4744, hsa-miR-3927-3p, hsa-miR-4477a, hsa-miR-4738-3p, hsa-miR-5588-5p, hsa-miR-429, hsa-miR-3125, hsa-miR-3973, hsa-miR-449a, hsa-miR-324-3p, hsa-miR-7153-3p, hsa-miR-6513-5p, hsa-miR-331-3p, hsa-miR-6756-5p, hsa-miR-4323, hsa-miR-19b-3p, hsa-miR-4718, hsa-miR-1277-5p, hsa-miR-509-5p, hsa-miR-6090, hsa-miR-7854-3p, hsa-miR-199b-3p, hsa-miR-92b-3p, hsa-miR-6772-3p,
hsa-miR-4694-5p, hsa-miR-34a-3p, hsa-miR-1294, hsa-miR-7106-5p, hsa-miR-1270, hsa-miR-9-5p, hsa-miR-26a-5p, hsa-miR-507, hsa-miR-301b-3p, hsa-miR-5580-3p, hsa-miR-182-5p, hsa-miR-6845-3p, hsa-miR-451a, hsa-miR-374b-5p, hsa-miR-548j-3p, hsa-miR-2054, hsa-miR-5089-3p, hsa-miR-557, hsa-miR-222-5p, hsa-miR-8060, hsa-miR-410-3p, hsa-miR-29a-3p, hsa-miR-5187-5p, hsa-miR-34c-3p, hsa-miR-185-3p,
hsa-miR-1233-5p, hsa-miR-30c-1-3p, hsa-miR-6826-3p, hsa-miR-1236-3p, hsa-miR-4773, hsa-miR-877-5p, hsa-miR-4252, hsa-miR-559, hsa-miR-4484, hsa-let-7e-5p, hsa-miR-625-5p, hsa-miR-6825-5p, hsa-miR-302d-5p, hsa-miR-4757-5p, hsa-miR-4470, hsa-miR-759, hsa-miR-615-3p, hsa-miR-200c-5p, hsa-miR-6814-5p, hsa-miR-1323, hsa-miR-3161, hsa-miR-221-5p, hsa-miR-3612, hsa-miR-6787-3p, hsa-miR-4436a,
hsa-miR-6749-3p, hsa-miR-6077, hsa-miR-6720-5p, hsa-miR-27a-3p, hsa-miR-4779, hsa-miR-6743-5p, hsa-miR-4688, hsa-miR-548ae-3p, hsa-miR-324-5p, hsa-miR-6876-5p, hsa-miR-518a-5p, hsa-miR-17-5p, hsa-miR-423-3p, hsa-miR-6778-3p, hsa-miR-153-5p, hsa-miR-586, hsa-miR-363-5p, hsa-miR-296-3p, hsa-miR-6851-5p, hsa-miR-379-5p, hsa-miR-363-3p, hsa-miR-4517, hsa-miR-920, hsa-let-7e-3p, hsa-miR-548e-5p,
hsa-miR-6880-5p, hsa-miR-190a-3p, hsa-miR-766-3p, hsa-miR-526a-5p, hsa-miR-4710, hsa-miR-372-5p, hsa-miR-876-3p, hsa-miR-383-3p, hsa-miR-145-5p, hsa-let-7b-5p, hsa-miR-3689b-3p, hsa-miR-6074, hsa-miR-4740-3p, hsa-miR-6721-5p, hsa-miR-3674, hsa-miR-454-5p, hsa-miR-627-3p, hsa-miR-518d-5p, hsa-miR-377-3p, hsa-miR-765, hsa-miR-1470, hsa-miR-301a-3p, hsa-miR-4772-3p, hsa-miR-3135a, hsa-miR-548at-5p,
hsa-miR-4492, hsa-miR-203a-3p, hsa-miR-196a-5p, hsa-miR-6887-3p, hsa-miR-338-5p, hsa-miR-18a-5p, hsa-miR-4524a-5p, hsa-miR-5703, hsa-miR-648, hsa-miR-20a-5p, hsa-miR-1304-3p, hsa-miR-146b-5p, hsa-miR-6736-5p, hsa-miR-1251-5p, hsa-miR-371a-5p, hsa-miR-6819-5p, hsa-miR-548ai, hsa-miR-342-3p, hsa-miR-19b-1-5p, hsa-miR-4635, hsa-miR-7157-5p, hsa-miR-4755-5p, hsa-miR-6891-5p, hsa-let-7f-5p, hsa-miR-6884-5p,
hsa-miR-6777-3p, hsa-miR-18a-3p, hsa-miR-650, hsa-miR-323a-5p, hsa-miR-187-5p, hsa-let-7i-5p, hsa-miR-583, hsa-miR-548ag, hsa-miR-769-3p, hsa-miR-122b-5p, hsa-miR-6806-5p, hsa-miR-6870-5p, hsa-miR-204-5p, hsa-miR-1261, hsa-miR-450b-5p, hsa-miR-599, hsa-miR-3165, hsa-miR-655-5p, hsa-miR-4531, hsa-miR-520c-3p, hsa-miR-1537-5p, hsa-miR-548az-5p, hsa-miR-155-5p, hsa-miR-2115-3p, hsa-miR-640,
hsa-miR-4695-5p, hsa-miR-548d-3p, hsa-miR-3160-3p, hsa-miR-1307-3p, hsa-miR-26a-1-3p, hsa-miR-216a-5p, hsa-miR-6831-5p, hsa-miR-23b-3p, hsa-miR-506-3p, hsa-miR-3134, hsa-miR-548ah-3p, hsa-miR-4793-3p, hsa-miR-6890-3p, hsa-miR-624-3p, hsa-miR-299-3p, hsa-miR-125a-5p, hsa-miR-4770, hsa-miR-320a-3p, hsa-miR-6509-3p, hsa-miR-199a-5p, hsa-miR-3185, hsa-miR-23c, hsa-miR-6882-5p, hsa-miR-6887-5p, hsa-miR-203b-5p,
hsa-miR-3929, hsa-miR-497-5p, hsa-miR-4763-3p, hsa-miR-6816-5p, hsa-miR-6821-3p, hsa-miR-6844, hsa-miR-202-3p, hsa-miR-5001-3p, hsa-miR-141-5p, hsa-miR-4460, hsa-miR-22-3p, hsa-miR-342-5p, hsa-miR-511-5p, hsa-miR-4711-3p, hsa-miR-6775-5p, hsa-miR-125a-3p, hsa-miR-6778-5p, hsa-miR-4455, hsa-miR-4509, hsa-miR-3196, hsa-miR-208b-5p, hsa-miR-423-5p, hsa-miR-126-5p, hsa-miR-6808-5p, hsa-miR-3681-3p,
hsa-miR-1-3p, hsa-miR-378a-5p, hsa-miR-92a-3p, hsa-miR-664a-3p, hsa-miR-539-5p, hsa-miR-4314, hsa-miR-4268, hsa-miR-199a-3p, hsa-miR-4259, hsa-miR-203b-3p, hsa-miR-6799-5p, hsa-miR-520h, hsa-miR-589-5p, hsa-miR-6790-3p, hsa-miR-188-5p, hsa-miR-5680, hsa-miR-106b-5p, hsa-miR-6856-3p, hsa-miR-2355-5p, hsa-miR-4441, hsa-miR-150-5p, hsa-miR-4726-3p, hsa-miR-6741-3p, hsa-miR-6795-3p, hsa-miR-4516,
hsa-miR-1193, hsa-miR-4769-3p, hsa-miR-642a-3p, hsa-miR-6770-5p, hsa-miR-6788-5p, hsa-miR-4418, hsa-miR-3679-3p, hsa-miR-4795-3p, hsa-miR-548am-3p, hsa-miR-518f-5p, hsa-miR-6805-5p, hsa-miR-1302, hsa-let-7a-2-3p, hsa-miR-608, hsa-miR-7977, hsa-miR-8071, hsa-miR-573, hsa-miR-125b-5p, hsa-miR-6853-3p, hsa-miR-1321, hsa-miR-454-3p, hsa-miR-5010-5p, hsa-miR-335-5p, hsa-miR-130a-3p, hsa-miR-450a-1-3p,
hsa-miR-6798-5p, hsa-miR-6741-5p, hsa-miR-4500, hsa-miR-548h-3p, hsa-miR-548o-3p, hsa-miR-6812-5p, hsa-miR-634, hsa-miR-204-3p, hsa-miR-3614-3p, hsa-miR-6131, hsa-miR-149-3p, hsa-miR-764, hsa-miR-548aj-3p, hsa-miR-148b-5p, hsa-miR-6838-5p, hsa-miR-365a-3p, hsa-miR-186-5p, hsa-miR-142-5p, hsa-miR-4434, hsa-miR-1273h-5p, hsa-miR-2467-5p, hsa-miR-15a-5p, hsa-miR-25-3p, hsa-miR-6729-5p, hsa-miR-3192-5p,
hsa-miR-101-3p, hsa-miR-4649-5p, hsa-miR-143-3p, hsa-miR-6866-5p, hsa-miR-4446-5p, hsa-miR-500b-3p, hsa-miR-6506-5p, hsa-miR-4525, hsa-miR-5591-5p, hsa-miR-433-3p, hsa-miR-15b-5p, hsa-miR-27b-3p, hsa-miR-522-3p, hsa-miR-3934-5p, hsa-miR-218-5p, hsa-miR-2053, hsa-miR-371b-5p, hsa-miR-519c-5p, hsa-miR-369-3p, hsa-miR-192-5p, hsa-miR-485-5p, hsa-miR-4498, hsa-miR-4735-3p, hsa-miR-4659a-3p, hsa-miR-1278,
hsa-miR-6766-5p, hsa-miR-93-3p, hsa-miR-126-3p, hsa-miR-4680-5p, hsa-miR-6865-5p, hsa-miR-663a, hsa-miR-3650, hsa-miR-520c-5p, hsa-miR-584-5p, hsa-miR-642b-3p, hsa-miR-4508, hsa-miR-4536-5p, hsa-miR-149-5p, hsa-miR-6758-5p, hsa-miR-1827, hsa-miR-744-5p, hsa-miR-4797-5p, hsa-miR-93-5p, hsa-miR-500a-3p, hsa-miR-4701-3p, hsa-miR-6754-5p, hsa-miR-6785-5p, hsa-miR-8084, hsa-miR-7-5p, hsa-miR-3622b-5p,
hsa-miR-338-3p, hsa-miR-4298, hsa-miR-936, hsa-miR-1303, hsa-miR-6737-5p, hsa-miR-3665, hsa-miR-208a-5p, hsa-miR-6813-3p, hsa-miR-6745, hsa-miR-5684, hsa-miR-6726-5p, hsa-miR-4664-5p, hsa-miR-30a-3p, hsa-miR-30a-5p, hsa-miR-6088, hsa-miR-141-3p, hsa-miR-5000-3p, hsa-miR-212-5p, hsa-miR-6817-5p, hsa-miR-1183, hsa-miR-4723-5p, hsa-miR-4796-5p, hsa-miR-4728-5p, hsa-let-7c-3p, hsa-miR-520g-5p,
hsa-miR-5011-5p, hsa-miR-6878-3p, hsa-miR-940, hsa-miR-3916, hsa-miR-3934-3p, hsa-miR-193a-3p, hsa-miR-1245a, hsa-miR-33a-5p, hsa-miR-7847-3p, hsa-miR-106a-5p, hsa-miR-4756-5p, hsa-miR-19b-2-5p, hsa-miR-541-5p, hsa-miR-3163, hsa-miR-4781-5p, hsa-miR-153-3p, hsa-miR-620, hsa-miR-548ac, hsa-miR-6849-3p, hsa-miR-570-3p, hsa-miR-4458, hsa-let-7g-5p, hsa-miR-3689d, hsa-miR-3919, hsa-miR-7515,
hsa-miR-4729, hsa-miR-527, hsa-miR-619-5p, hsa-miR-1262, hsa-miR-96-5p, hsa-miR-4799-3p, hsa-miR-489-5p, hsa-miR-146a-5p, hsa-miR-19a-5p, hsa-miR-425-5p, hsa-miR-370-5p, hsa-miR-6780a-5p, hsa-miR-508-5p, hsa-miR-4733-5p, hsa-miR-6885-3p, hsa-miR-217-5p, hsa-miR-6083, hsa-miR-6082, hsa-miR-136-5p, hsa-miR-6768-3p, hsa-miR-591, hsa-miR-887-5p, hsa-miR-3675-5p, hsa-miR-1237-5p, hsa-miR-3680-3p,
hsa-miR-6856-5p, hsa-miR-3658, hsa-miR-411-5p, hsa-miR-1293, hsa-miR-181d-5p, hsa-miR-548bb-3p, hsa-miR-1298-5p, hsa-miR-5697, hsa-miR-5700, hsa-miR-6842-5p, hsa-miR-1287-3p, hsa-miR-6754-3p, hsa-miR-124-3p, hsa-miR-4476, hsa-miR-193b-3p, hsa-miR-3666, hsa-miR-4270, hsa-miR-132-5p, hsa-miR-107, hsa-miR-5589-5p, hsa-miR-4803, hsa-miR-4708-5p, hsa-miR-494-3p, hsa-miR-4697-5p, hsa-miR-4438,
hsa-miR-4678, hsa-miR-4651, hsa-let-7c-5p, hsa-miR-148a-5p, hsa-miR-4775, hsa-miR-4646-5p, hsa-miR-3621, hsa-miR-5582-3p, hsa-miR-7-1-3p, hsa-miR-548t-5p, hsa-miR-630, hsa-miR-130a-5p, hsa-miR-6837-3p, hsa-miR-3180, hsa-miR-513a-5p, hsa-miR-2681-5p, hsa-miR-4524b-5p, hsa-miR-6512-3p, hsa-miR-200b-3p, hsa-miR-412-3p, hsa-miR-215-5p, hsa-miR-3976, hsa-miR-181c-5p, hsa-miR-6830-3p, hsa-miR-642a-5p,
hsa-miR-1279, hsa-miR-4638-5p, hsa-miR-519a-5p, hsa-miR-2278, hsa-miR-4448, hsa-miR-548aq-3p, hsa-miR-4286, hsa-miR-30b-3p, hsa-miR-1252-3p, hsa-miR-484, hsa-miR-5093, hsa-miR-3689c, hsa-miR-4300, hsa-miR-135b-3p, hsa-miR-6731-3p, hsa-miR-4477b, hsa-miR-30d-3p
